GO term: sterol 12-alpha-hydroxylase activity
Species: Rattus norvegicus
Database: Gene Ontology annotations
Description: Catalysis of the reaction: a steroid + reduced [NADPH--hemoprotein reductase] + O2 = a 12-alpha-hydroxysteroid + oxidized [NADPH--hemoprotein reductase]- H2O +H+.
Identifier: GO:0008397
Parent terms: is a steroid hydroxylase activity; is a oxidoreductase activity, acting on paired donors, with incorporation or reduction of molecular oxygen, reduced flavin or flavoprotein as one donor, and incorporation of one atom of oxygen
Aspect: molecular function
Evidence codes: IBA biological aspect of ancestor; IDA direct assay; IEA electronic annotation; ISO sequence orthology

Genes annotated directly (1):
- Cyp8b1 (cytochrome P450 family 8 subfamily B member 1): enables, IDA PMID:10393316; IBA; IEA; ISO
